Disease: polycystic lipomembranous osteodysplasia with sclerosing leukoencephalopathy 2
Species: Homo sapiens
Database: GenCC gene-disease validity submissions
Identifier: MONDO:0020750

Genes (1):
- TREM2 (triggering receptor expressed on myeloid cells 2): moderate (autosomal recessive, Ambry Genetics); strong (autosomal recessive, Genomics England PanelApp); strong (autosomal recessive, Labcorp Genetics (formerly Invitae)) PMID:12080485 PMID:12754369; strong (autosomal recessive, PanelApp Australia) PMID:12080485 PMID:15883308
